# LCORL (ligand dependent nuclear receptor corepressor like)

Organism: Homo sapiens
Source: ChEA3 tissue library, all tissues
Content: genes co-expressed with the factor in samples of this tissue

Co-expressed genes (300):
MCIDAS, OR51K1P, OR51I1, PRDM5, TNRC6B, PGAP1, ZNF708, RP11-317B7.2, PBX1, NREP, NUDCD2, FNBP1L, PCGF6, ATF7IP, RO60, RBMX2P5, GSTA4, ZNF292, MAP2, LNPK, ZNF91, STMN1, SIKE1, USP33, MLLT11,
CCDC112, TNKS, MYEF2, CBX5, ARMH4, AASDHPPT, CEP170, C18orf32, ACVR2B, PFN2, KDM5B, GNG2, LCOR, MARCHF6, YWHAQ, WSB1, CSRNP3, CLASP2, ANKRD12, UBE2Q2P2, ELAVL2, CCDC14, ZNF714, PHIP, RSPRY1,
PTBP2, SRP9, KIAA1586, SOX11, EXOC5, PHF6, FGF13, ACVR2A, UGGT2, CADM1, TMEM35A, RCN2, GDAP1, REV3L, CRMP1, TUBA1A, FAM204BP, UBA6, NKTR, ZNF347, MTRNR2L12, HACD3, ZNF195, ORC4, ZC2HC1A,
RFX3, ODF2L, UBE2E3, COPG2, PCDHA4, TTC3, PGM2L1, MAGED4B, RBFOX2, CEP295, VBP1, CCDC88A, CNOT7, IFT81, LRCH2, ZNF451, MTMR7, JAKMIP2, FZD3, CEP57L1, RANBP17, TH, RPAP2, RUNX1T1, ANKRD36,
DCAF16, KLHL7, ZNF124, FAT3, SPATA6L, PXYLP1, G2E3, MAGI2, ZFHX4, ATAT1, CEP290, CDK14, SGIP1, XRCC2, ZNF260, CTNNA2, WASF1, SLITRK1, ZDHHC17, ZZZ3, ENPP7P7, LRRC49, RUFY2, CCDC82, CEP97,
KIDINS220, PAK5, ZNF778, DNAJC24, SKA2, SSBP2, ZDBF2, CALM2, TIGD1, HNRNPH2, PCNX4, C17orf75, ARL5A, RIF1, HNRNPDL, RMI1, RP11-393I2.2, CXADR, FBXL2, CCDC66, MTCYBP32, ZNF675, NUDT11, FAM13C, MSANTD3-TMEFF1,
MARCHF5, TULP4, ZNF248, FER, CHD7, SETBP1, PCDHB2, APC, VPS13B, BTF3L4, ZFP90, ZHX1, ZNF883, AKAP9, MTNR1A, ATRX, ZNF382, ZSCAN23, LDAH, MBD5, PACRGL, ZNF84, DTD1, PIK3R3, ZNF680,
RGS17, CDH8, PCM1, ZNF43, BRCA2, VPS37A, SKP1, ZNF644, FSD1L, COA1, DOCK7, BLOC1S6, HSF2, RP11-963H1.1, SLC36A4, DOK6, TBCK, RPSAP51, NETO2, ITFG1, MRPL42, SLC25A36, HDAC9, EPHA3, MCPH1,
JPT1, ZNF25, KIAA0408, PPP2R3A, DPH6, SNCAIP, ZNF254, WNT16, FSIP2, ASB3, TM2D1, FGF9, CDH2, RP11-17M15.2, TIA1, MRPS31P5, KLHL28, SNAPC3, PPIP5K2, TET1, CEP57, HSBP1, FAM110B, LHX8, CCDC32,
ASF1A, KIF21A, EYS, CRYZL1, ELAVL4, ZNF462, CCDC90B, ATAD2B, MAP1B, ZNF626, AKAP6, HDAC2, CREB1, SMIM15, NUDT21, CCNT2, KLHL23, SRSF12, PPP1R9A, FANCL, MAPK8, DOP1A, KMT2E, INTU, DNAH10OS,
ATXN7L3B, RASAL2, MIPOL1, N4BP2L2, ZNF37BP, ZNF559-ZNF177, SMARCE1, PCDHB15, TMSB15A, PTAR1, TMEM14A, SMARCA5, TEX9, UBR1, RNFT2, ZNF334, ZNF37A, RUFY3, EPM2AIP1, SCLT1, CEP162, GNAI3, ST8SIA2, ANKRD46, CCSER1,
DDX25, PCDHA10, UBE3A, CROCCP3, ZC3H14, TUBB2B, NOL4L, SOX4, BEX4, MAPK10, LINC02898, KIF3A, LINC02210, LAMTOR3, FGD4, ZNF148, ZNF442, CLHC1, SPG11, RP1-27O5.3, MEIS2, RP1-161N10.1, KLHL9, ABC7-481722F1.1, TRIM36
